Organism: Homo sapiens
Source: Probes & Drugs

Targets (4):
- PDE4A (phosphodiesterase 4A): biochemical pActivity 6.22
- PDE4D (phosphodiesterase 4D): biochemical pActivity 6.22
- PDE4B (phosphodiesterase 4B): biochemical pActivity 6.22
- PDE4C (phosphodiesterase 4C): biochemical pActivity 6.22

Compound: ICX5609201
